SF268
Homo sapiens, Enrichr library DepMap CRISPR GeneDependency CellLines 2023

Set type: genes whose CRISPR knockout reduces the fitness of a cancer cell line
Resource: https://depmap.org/

Genes (280):
ABHD17A, ACACA, ACSL3, ALG6, ALG8, ALKBH5, ANAPC13, ASCC3, ASH2L, ASS1, ATP5PF, ATP5PO, ATXN10, AURKAIP1, BARD1, BECN1, BET1, BIRC6, BRAT1, BRCA1, BRCA2, C18ORF21, C19orf25, C9orf78, CCDC12,
CCDC43, CD2BP2, CDC42SE1, CDIN1, CENPP, CENPU, CEP85, CHMP1A, CHTF18, CHTF8, CNN2, CNOT2, CNOT7, COA5, COX6B1, COXFA4, CRYGD, CSDE1, CWC25, CWF19L1, CXXC1, CYB5B, DCTN1, DDA1, DDX1,
DDX19A, DDX19B, DHX30, DNLZ, DPM3, DPY30, DSCC1, EAF1, EGLN1, EIF3K, ELMO2, ELOF1, EMC1, EMC2, EMC4, ENSA, EPCAM, EPOP, EXTL3, FAAP24, FAF2, FAM171A2, FANCD2, FANCI, FANCM,
FARS2, FERMT2, FLCN, G6PD, GFM1, GGTLC1, GLRX3, GMNN, GOLGA6D, GOLGA8R, GOLT1B, GSDMA, HAPSTR1, HEXIM1, HIKESHI, HNRNPA1, HNRNPF, HSD3B1, HSF1, HSPA13, HUS1, INTS15, ITGAV, JMJD6, JUN,
KATNB1, KCTD10, KDM8, KDSR, KIF14, KLF9, KRABD5, KRT33A, KRTAP19-7, KRTAP5-3, KRTAP9-6, LAMTOR4, LATS2, LCE2D, LCE3C, LENG1, LENG8, LEO1, LGALS9B, LIN54, LLPH, LRRC37A3, LSM14A, MANF, MARCHF5,
MARCHF6, MBTPS2, MCMBP, MCPH1, MED7, METTL1, MIMS1, MLX, MMGT1, MPRIP, MRE11, MRPL17, MRPL24, MRPL46, MRPL50, MRPS25, MRPS27, MRPS28, MRPS31, MRPS7, MSL1, MUS81, NAF1, NCOA4, NDUFA13,
NDUFA2, NDUFA8, NDUFS1, NDUFS2, NDUFV1, NF2, NPEPPS, NRBF2, NSMCE2, NUP35, NUP58, NXT1, OR4A5, OR4C46, OR4K1, ORC3, PALB2, PARS2, PDCL3, PFDN4, PIK3R4, PLEKHN1, PNISR, PNKP, POLE3,
POLE4, POLR1G, POM121, PPIAL4G, PRCC, PRDM10, PRKRIP1, PRORP, PRRC2A, PSMG1, PTK2, PTOV1, PTTG1, PYM1, RAB1A, RAB7A, RANBP1, RB1CC1, RELA, RFC1, RGPD4, RMND5A, RNF40, RPP25L, RTRAF,
SAP130, SAR1A, SEC62, SFTA2, SLC16A1, SLC25A37, SLC25A38, SLC25A5, SLC33A1, SLC39A10, SLIRP, SMARCA4, SNRNP48, SNRPA, SOWAHC, SPAG5, SPATA31A7, SPRING1, SREBF1, SRRM2, SSBP3, STARD7, SURF4, TADA2A, TAF13,
TAF1D, TBC1D10C, TEAD1, TEFM, THOC6, TIPARP, TMCO6, TMEM230, TMEM242, TMEM41B, TMX2, TNPO1, TOX4, TPM2, TRAPPC13, TRAPPC2L, TRIR, TRMT10C, TSC1, TSC2, TSEN34, TUBD1, TWNK, TXNRD1, UBA5,
UBAP2L, UBB, UBE2G2, UBE2H, UBIAD1, UFC1, USE1, USF2, USP1, USP18, UVRAG, VPS16, VPS39, VPS4A, WAC, WAPL, WDR26, WDR48, WDR73, WSB2, XRCC2, YAP1, ZC3H13, ZNF468, ZNF511,
ZNF658, ZNF730, ZNF91, ZNHIT1, ZRANB2
